Transcription factor: ZNF791 (zinc finger protein 791)
Species: Homo sapiens
Database: ChEA3 tissue library, lung
Content: genes co-expressed with the factor in samples of this tissue

Co-expressed genes (300):
RP11-90H3.1, RP11-341N2.5, PPATP1, RPL31P12, NUDT17, NELFA, CTD-2651B20.5, RPL34P31, RP11-157L3.11, MCM8, RPL10P5, ELMOD1, SMIM31, CTRC, SYCE1L, AC026248.1, TRHDE, MXD4, FBXO16, TFAP4, PRDM7, FBXO25, AF111168.1, DBR1, BBIP1,
ATF7IP2, GRIN3B, RFFL, HPS1, RP11-791G16.2, ARID4A, FAM229A, ZNF90, AC093642.5, TRPM1, RP11-1016B18.1, UNC45B, FAM27D1, RASL10B, ADPRS, PRPF4, MS4A10, FNBP1P1, FLT3LG, CES4A, RFX4, INSL4, FKTN, ANKRD13C, TTPA,
HMGXB3, MOV10L1, PIPOX, ZDHHC4, IGHVII-28-2, CYP4F8, CEP68, PCSK2, GDPD1, ENY2, RP11-234A1.1, ZNF114, PIGK, SIPA1L2, ZSCAN22, QSER1, RP11-864N7.2, POLL, COX7C, GALNT17, SEC14L6, FLJ42102, CHST12, RP11-270M14.1, RP5-859M6.1,
COQ6, ANAPC16, RNF212, DIS3L2, IREB2, ACBD6, BNIPL, PCDHA5, PPP3CA, ZNF257, TECPR1, ZNF567, ZNF573, NAP1L6P, CSNK1G1, PKNOX1, MAP1LC3C, BASP1, CXorf38, RTN4, TBX6, NPAP1P2, CCDC77, RPS7P1, RDH5,
FAM43A, SLC25A32, SLC33A1, GTF2IP1, REEP2, PDE7B, SPAG7, ATXN10, LRRC2, ATP1A4, NFIA, AL136097.1, ZNF124, SLC25A20, PLA2G4D, IDH3A, ZNF682, VWA5B1, ABC7-42404400C24.1, CTB-167G5.6, MRPL48, LEKR1, NAALADL2, C10orf67, CACNA1G,
SLC67A2, HECW1, SLC15A1, INO80D, ZCCHC10, MAP3K13, SCN2A, AC000095.12, CENPP, ZNF99, ZNF876P, AC129778.2, SOX6, MTAP, CEACAM8, TLCD2, GABBR2, SLC2A5, SVOP, CORIN, RP11-730A19.5, POLR2J2, MPP4, ZIM3, PCDHGA6,
COL9A1, CD200, RP11-365F18.3, AC111200.2, RHOT1, FAM86B3P, PRKAR2A, USP14, RPL34, ACOX3, TRIM73, USP42, TRAF5, RSPH9, SLC19A4P, SIM2, SGSM1, ZNF799, XDH, SLC37A3, ZNF624, COG1, RP11-762H8.2, ZNF630, RPL6P27,
MSANTD1, ZNF154, ATP11C, RYR3, PCBP3, CDH18, SEPTIN14, FUT1, TINF2, HAUS8, HADH, AC013461.1, CYP1A2, FAM227B, ACAP3, DHX36, CERS5, ZNF850, CACNG8, PTCD1, RP11-461G12.2, SYT5, SLC52A1, CCDC8, SYF2,
LINS1, KCTD19, IZUMO2, RGS11, DOP1B, ILDR1, CCR4, MGMT, CCNI2, AP005901.1, ZNRF1, EPHA10, TOMM7, POLE, ARSG, MOCS3, RIMS2, HUNK, NANOG, ZNF404, RO60, CCNI, FAM74A4, SIGLEC8, C6orf120,
DARS1, CARM1LP, NBPF25P, CCDC162P, LIN28A, ITGA11, ZNF764, ZBTB21, FRMPD1, MSRB2, ZNF428, PAG1, B3GAT2, ZNF20, CEP41, SEC22C, RAD52, DECR1, CABP7, RUFY2, NLRP12, KLHL3, GEMIN6, CTD-2521M24.4, LRRC37A5P,
VASP, ZDHHC14, LLNLF-191E4.2, NRXN1, ATAD5, CCDC25, PRPF39, OTUB1, FFAR4, ZNF549, GS1-466O4.5, CDHR4, UBTFL9, NOX4, AMD1P4, RP11-863N1.4, IGLVI-42, USP9YP17, RP1-60G11.1, TOR1AIP2, HCG19P, RP11-485B17.12, ZNF716, RP11-108F14.1, RP11-358N4.5,
C2orf69P4, AP000457.2, TBC1D22A, RP11-617O8.1, IGLV3-31, RAB9AP1, RAB9AP3, TSEN15P3, RP11-541G7.4, TRBV5-2, EPB41L3, RP11-567B20.1, RP11-543F8.3, RP11-25L5.2, ELOCP14, ELOCP7, RP11-359P18.6, TRIAP1P1, RP11-586K12.5, RP11-373F14.1, IGHVIII-67-3, GNG5P5, CDC16, OR7G15P, DLGAP5P1
